microRNA set: GO0005096 gtpase activator activity
Species: Mus musculus
Database: miEAA, miRWalk GO mature

microRNAs (32):
mmu-miR-190a-5p, mmu-let-7b-5p, mmu-miR-425-5p, mmu-miR-124-3p, mmu-miR-7b-5p, mmu-miR-301b-3p, mmu-miR-205-5p, mmu-miR-24-3p, mmu-miR-181a-5p, mmu-miR-758-3p, mmu-miR-26a-5p, mmu-miR-15a-5p, mmu-miR-103-3p, mmu-miR-136-5p, mmu-miR-132-3p, mmu-miR-324-3p, mmu-miR-1a-3p, mmu-miR-137-3p, mmu-miR-340-5p, mmu-miR-34b-5p, mmu-mir-132, mmu-miR-297a-5p, mmu-miR-149-5p, mmu-miR-212-3p, mmu-miR-223-3p,
mmu-miR-19b-3p, mmu-miR-362-5p, mmu-miR-541-5p, mmu-miR-30e-5p, mmu-miR-128-3p, mmu-miR-9-5p, mmu-miR-17-5p
